DEXPROPRANOLOL
Homo sapiens, Probes & Drugs

Targets (33):
- ADRB1 (adrenoceptor beta 1): cellular pActivity 6.55
- ADRB2 (adrenoceptor beta 2): cellular pActivity 7.2
- AMPC: biochemical pActivity 4.2
- APEX1 (apurinic/apyrimidinic endodeoxyribonuclease 1): biochemical pActivity 5.3
- CACNA1C (calcium voltage-gated channel subunit alpha1 C): cellular pActivity 4.84
- CACNA1D (calcium voltage-gated channel subunit alpha1 D): cellular pActivity 4.84
- CACNA1S (calcium voltage-gated channel subunit alpha1 S): cellular pActivity 4.84
- CHRM1 (cholinergic receptor muscarinic 1): biochemical pActivity 6.45
- CYP1A2 (cytochrome P450 family 1 subfamily A member 2): biochemical pActivity 6.4
- CYP2C9 (cytochrome P450 family 2 subfamily C member 9): biochemical pActivity 4.9
- CYP2D26: biochemical pActivity 6.38
- CYP2D6 (cytochrome P450 family 2 subfamily D member 6 (gene/pseudogene)): biochemical pActivity 5.3
- HSD17B10 (hydroxysteroid 17-beta dehydrogenase 10): biochemical pActivity 4.4
- HTR1A (5-hydroxytryptamine receptor 1A): biochemical pActivity 6.27; cellular pActivity 5.43
- HTR1B (5-hydroxytryptamine receptor 1B): biochemical pActivity 6.31
- HTR2A (5-hydroxytryptamine receptor 2A): biochemical pActivity 5.1
- HTR2B (5-hydroxytryptamine receptor 2B): biochemical pActivity 5.1
- HTR2C (5-hydroxytryptamine receptor 2C): biochemical pActivity 5.1
- LEF: biochemical pActivity 4.5
- LMNA (lamin A/C): biochemical pActivity 4.95
- MAPK1 (mitogen-activated protein kinase 1): biochemical pActivity 4.5
- NFKB1 (nuclear factor kappa B subunit 1): biochemical pActivity 6.2
- NR2E1 (nuclear receptor subfamily 2 group E member 1): cellular pActivity 4.4
- PMP22 (peripheral myelin protein 22): biochemical pActivity 4.07
- SCN1A (sodium voltage-gated channel alpha subunit 1): biochemical pActivity 5.0
- SCN2A (sodium voltage-gated channel alpha subunit 2): biochemical pActivity 5.0
- SCN3A (sodium voltage-gated channel alpha subunit 3): biochemical pActivity 5.0
- SIGMAR1 (sigma receptor chaperone 1): cellular pActivity 5.59
- SLC10A1 (solute carrier family 10 member 1): inhibitor; biochemical pActivity 5.26
- SLC6A4 (solute carrier family 6 member 4): cellular pActivity 6.35
- THPO (thrombopoietin): biochemical pActivity 6.5
- TP53 (tumor protein p53): biochemical pActivity 4.6
- TSHR (thyroid stimulating hormone receptor): biochemical pActivity 5.3
